carboxylic acid transmembrane transport
Homo sapiens, Gene Ontology annotations

The process in which carboxylic acid is transported across a membrane.

Identifier: GO:1905039
Parent terms: is a carboxylic acid transport; is a transmembrane transport
Child terms with annotated genes: uronic acid transmembrane transport (1); UDP-glucuronate transmembrane transport (2); aspartate transmembrane transport (19); creatine transmembrane transport (5); L-ascorbic acid transmembrane transport (2); pantothenate transmembrane transport (1); proline transmembrane transport (9); tricarboxylic acid transmembrane transport (2); lactate transmembrane transport (8); aldonate transmembrane transport (1); D-alanine transmembrane transport (1); D-serine transmembrane transport (1); succinate transmembrane transport (6); malate transmembrane transport (3); phosphoenolpyruvate transmembrane transport (1); serine import across plasma membrane (3); folate transmembrane transport (4); serine import into mitochondrion (3); 5-aminolevulinic acid import across plasma membrane (1); pyruvate transmembrane transport (7); fatty acid transmembrane transport (14); oxaloacetate(2-) transmembrane transport (2); L-alpha-amino acid transmembrane transport (63); asparagine transmembrane transport (2); isoleucine transmembrane transport (1); glycine import across plasma membrane (5); glycine import into mitochondrion (1); biotin import across plasma membrane (2); mitochondrial alpha-ketoglutarate transmembrane transport (1)
Aspect: biological process
Evidence codes: IBA biological aspect of ancestor; IEA electronic annotation; IMP mutant phenotype; ISS sequence or structural similarity

Genes annotated directly (6):
- ABCC1 (ATP binding cassette subfamily C member 1 (ABCC1 blood group)): involved in, IMP (occurs in choroid plexus epithelial cell) PMID:25986174
- SLC16A1 (solute carrier family 16 member 1): involved in, ISS (has target start location external side of plasma membrane; has target end location cytoplasmic side of plasma membrane; has input benzoic acid; occurs in brain microvascular endothelial cell); IEA
- SLC16A4 (solute carrier family 16 member 4): involved in, IBA
- SLC16A14 (solute carrier family 16 member 14): involved in, IBA
- SLC16A9 (solute carrier family 16 member 9): involved in, IBA
- ABCB1 (ATP binding cassette subfamily B member 1): involved in, IMP (occurs in choroid plexus epithelial cell) PMID:25986174

Genes annotated directly: involved in, IEA (4):
- SLC6A15 (solute carrier family 6 member 15)
- SLC26A7 (solute carrier family 26 member 7)
- SLC25A26 (solute carrier family 25 member 26)
- SLC6A17 (solute carrier family 6 member 17)

Further genes annotated to more specific terms (126):
- SLC16A8 (solute carrier family 16 member 8)
- SLC43A2 (solute carrier family 43 member 2)
- SLC7A8 (solute carrier family 7 member 8)
- SLC38A5 (solute carrier family 38 member 5)
- SLC25A29 (solute carrier family 25 member 29)
- SLC25A15 (solute carrier family 25 member 15)
- SLC38A1 (solute carrier family 38 member 1)
- SLC16A3 (solute carrier family 16 member 3)
- SLC7A10 (solute carrier family 7 member 10)
- SLC7A5P1 (solute carrier family 7 member 5 pseudogene 1)
- SLC22A9 (solute carrier family 22 member 9)
- SLC25A2 (solute carrier family 25 member 2)
- LRRC8B (leucine rich repeat containing 8 VRAC subunit B)
- SLC7A9 (solute carrier family 7 member 9)
- SLC7A2 (solute carrier family 7 member 2)
- SLC7A5P2 (solute carrier family 7 member 5 pseudogene 2)
- MFSD12 (major facilitator superfamily domain containing 12)
- SLC6A20 (solute carrier family 6 member 20)
- SLC43A1 (solute carrier family 43 member 1)
- SLC38A6 (solute carrier family 38 member 6)
- SLC36A2 (solute carrier family 36 member 2)
- SFXN1 (sideroflexin 1)
- CD36 (CD36 molecule (CD36 blood group))
- SLC13A2 (solute carrier family 13 member 2)
- SLC6A9 (solute carrier family 6 member 9)
- CLN3 (CLN3 lysosomal/endosomal transmembrane protein, battenin)
- SLC16A12 (solute carrier family 16 member 12)
- SLC17A5 (solute carrier family 17 member 5)
- SLC17A8 (solute carrier family 17 member 8)
- TMEM44 (transmembrane protein 44)
- LRRC8E (leucine rich repeat containing 8 VRAC subunit E)
- SLC6A14 (solute carrier family 6 member 14)
- ABCD4 (ATP binding cassette subfamily D member 4)
- SLC36A1 (solute carrier family 36 member 1)
- SLC25A45 (solute carrier family 25 member 45)
- SLC27A1 (solute carrier family 27 member 1)
- SLC25A12 (solute carrier family 25 member 12)
- SLC1A1 (solute carrier family 1 member 1)
- LRRC8C (leucine rich repeat containing 8 VRAC subunit C)
- SLC1A6 (solute carrier family 1 member 6)
- THRSP (thyroid hormone responsive)
- UCP2 (uncoupling protein 2)
- ABCD3 (ATP binding cassette subfamily D member 3)
- CPT2 (carnitine palmitoyltransferase 2)
- SLC13A5 (solute carrier family 13 member 5)
- SLC38A10 (solute carrier family 38 member 10)
- ACACB (acetyl-CoA carboxylase beta)
- SLC25A10 (solute carrier family 25 member 10)
- SLC25A22 (solute carrier family 25 member 22)
- MPC2 (mitochondrial pyruvate carrier 2)
- NTSR1 (neurotensin receptor 1)
- SLC17A7 (solute carrier family 17 member 7)
- SLC5A8 (solute carrier family 5 member 8)
- SLC13A3 (solute carrier family 13 member 3)
- SFXN2 (sideroflexin 2)
- SLC35D1 (solute carrier family 35 member D1)
- SLC7A1 (solute carrier family 7 member 1)
- SLC38A2 (solute carrier family 38 member 2)
- SLC25A20 (solute carrier family 25 member 20)
- MPC1L (mitochondrial pyruvate carrier 1 like)
- SLC5A6 (solute carrier family 5 member 6)
- SLC25A11 (solute carrier family 25 member 11)
- SLC6A7 (solute carrier family 6 member 7)
- ARL6IP5 (ARF like GTPase 6 interacting protein 5)
- SLC1A2 (solute carrier family 1 member 2)
- SLC25A1 (solute carrier family 25 member 1)
- SLC46A1 (solute carrier family 46 member 1)
- SLC38A8 (solute carrier family 38 member 8)
- SLC2A1 (solute carrier family 2 member 1)
- SLC38A11 (solute carrier family 38 member 11)
- LRRC8D (leucine rich repeat containing 8 VRAC subunit D)
- SLC15A4 (solute carrier family 15 member 4)
- SLC36A4 (solute carrier family 36 member 4)
- SLC7A3 (solute carrier family 7 member 3)
- CPT1B (carnitine palmitoyltransferase 1B)
- SLC66A1 (solute carrier family 66 member 1)
- SLC38A9 (solute carrier family 38 member 9)
- TTYH2 (tweety family member 2)
- SLC7A13 (solute carrier family 7 member 13)
- SLC1A4 (solute carrier family 1 member 4)
- A0AAG2SWV4
- SLC38A3 (solute carrier family 38 member 3)
- SLC6A13 (solute carrier family 6 member 13)
- LRP2 (LDL receptor related protein 2)
- SLC7A6 (solute carrier family 7 member 6)
- SLC25A13 (solute carrier family 25 member 13)
- ABCC5 (ATP binding cassette subfamily C member 5)
- SLC17A6 (solute carrier family 17 member 6)
- SLC25A35 (solute carrier family 25 member 35)
- ABCD2 (ATP binding cassette subfamily D member 2)
- SLC36A3 (solute carrier family 36 member 3)
- SLC25A38 (solute carrier family 25 member 38)
- ABCD1 (ATP binding cassette subfamily D member 1)
- EMB (embigin)
- SLC38A4 (solute carrier family 38 member 4)
- SLC47A1 (solute carrier family 47 member 1)
- SLC7A7 (solute carrier family 7 member 7)
- SLC1A5 (solute carrier family 1 member 5)
- SLC16A11 (solute carrier family 16 member 11)
- SLC16A7 (solute carrier family 16 member 7)
- SLC25A18 (solute carrier family 25 member 18)
- SLC1A7 (solute carrier family 1 member 7)
- SLC3A2 (solute carrier family 3 member 2)
- SLC1A3 (solute carrier family 1 member 3)
- SLC23A2 (solute carrier family 23 member 2)
- PRAF2 (PRA1 domain family member 2)
- SLC7A11 (solute carrier family 7 member 11)
- SLC6A8 (solute carrier family 6 member 8)
- TTYH3 (tweety family member 3)
- SLC35D2 (solute carrier family 35 member D2)
- CPT1A (carnitine palmitoyltransferase 1A)
- SLC6A5 (solute carrier family 6 member 5)
- LRRC8A (leucine rich repeat containing 8 VRAC subunit A)
- SLC7A5 (solute carrier family 7 member 5)
- SLC3A1 (solute carrier family 3 member 1)
- TSPO2 (translocator protein 2)
- SFXN3 (sideroflexin 3)
- SLC7A4 (solute carrier family 7 member 4)
- SLC23A1 (solute carrier family 23 member 1)
- SLC22A2 (solute carrier family 22 member 2)
- SLC66A1LP (solute carrier family 66 member 1 like, pseudogene)
- TTYH1 (tweety family member 1)
- SLC19A1 (solute carrier family 19 member 1)
- SLC25A21 (solute carrier family 25 member 21)
- MPC1 (mitochondrial pyruvate carrier 1)
- SLC5A12 (solute carrier family 5 member 12)
